microRNA set: activin receptor activity (GO:0017002)
Species: Mus musculus
Database: miEAA, GO Annotations indirect mature

microRNAs (32):
- mmu-miR-145a-5p
- mmu-miR-149-5p
- mmu-miR-466p-3p
- mmu-miR-466m-3p
- mmu-miR-210-3p
- mmu-miR-541-5p
- mmu-miR-466c-3p
- mmu-miR-17-5p
- mmu-miR-466o-3p
- mmu-miR-196a-5p
- mmu-miR-362-3p
- mmu-miR-5098
- mmu-miR-466b-3p
- mmu-miR-377-3p
- mmu-miR-136-5p
- mmu-miR-340-5p
- mmu-miR-9-5p
- mmu-miR-466i-3p
- mmu-miR-425-5p
- mmu-miR-324-3p
- mmu-miR-1b-5p
- mmu-miR-29b-3p
- mmu-miR-19b-3p
- mmu-miR-7b-5p
- mmu-miR-342-3p
- mmu-miR-98-5p
- mmu-miR-196b-5p
- mmu-miR-329-3p
- mmu-let-7b-5p
- mmu-miR-503-5p
- mmu-miR-24-3p
- mmu-miR-181a-5p
